heterochromatin organization
Xenopus laevis, Gene Ontology annotations

Any process that results in the specification, formation or maintenance of the physical structure of eukaryotic heterochromatin, a compact and highly condensed form of chromatin.

Identifier: GO:0070828
Synonyms: heterochromatin organisation
Parent terms: is a chromatin organization
Child terms with annotated genes: heterochromatin formation (17)
Aspect: biological process
Evidence codes: ISS sequence or structural similarity

Genes annotated directly (1):
- loxl2.L (lysyl oxidase like 2 L homeolog): acts upstream of or within, ISS

Further genes annotated to more specific terms (17):
atrx.L, baz2a.L, bend3.L, bend3.S, ddx4.L, h2axl.S, h2bc11.S, h3c14.L, h4c1.L, hat1.L, hat1.S, setdb1.L, setdb1.S, spty2d1.S, suv39h1.L, tdrd5.L, uhrf1.S
